Set: LINC00927
Species: Homo sapiens
Database: Enrichr library lncHUB lncRNA Co-Expression
Set type: genes whose expression correlates most with the named gene across public RNA-seq samples
Resource: https://amp.pharm.mssm.edu/lnchub/

Genes (100):
- ACSBG2 (acyl-CoA synthetase bubblegum family member 2)
- ACTL7A (actin like 7A)
- ACTL7B (actin like 7B)
- ACTL9 (actin like 9)
- ACTRT2 (actin related protein T2)
- ADAM30 (ADAM metallopeptidase domain 30)
- ADCY2 (adenylate cyclase 2)
- AHCYL1 (adenosylhomocysteinase like 1)
- ALDOC (aldolase, fructose-bisphosphate C)
- ANKRD7 (ankyrin repeat domain 7)
- APC2 (APC regulator of Wnt signaling pathway 2)
- ARNT2 (aryl hydrocarbon receptor nuclear translocator 2)
- BOD1L2 (biorientation of chromosomes in cell division 1 like 2)
- BPIFA3 (BPI fold containing family A member 3)
- C10orf120 (chromosome 10 open reading frame 120)
- C10orf62 (chromosome 10 open reading frame 62)
- C16orf78 (chromosome 16 open reading frame 78)
- C16orf82 (chromosome 16 open reading frame 82)
- C5orf47 (chromosome 5 open reading frame 47)
- CACNG7 (calcium voltage-gated channel auxiliary subunit gamma 7)
- CAPZA3 (capping actin protein of muscle Z-line subunit alpha 3)
- CATSPERZ (catsper channel auxiliary subunit zeta)
- CCDC42 (coiled-coil domain containing 42)
- CCDC70 (coiled-coil domain containing 70)
- CCT8L2 (chaperonin containing TCP1 subunit 8 like 2)
- CDH20 (cadherin 20)
- CETN1 (centrin 1)
- CIMIP4 (ciliary microtubule inner protein 4)
- CMTM2 (CKLF like MARVEL transmembrane domain containing 2)
- CTNND2 (catenin delta 2)
- CYLC2 (cylicin 2)
- DCLK2 (doublecortin like kinase 2)
- DNAJB8 (DnaJ heat shock protein family (Hsp40) member B8)
- ENHO (energy homeostasis associated)
- FAM24A (family with sequence similarity 24 member A)
- FSCB (fibrous sheath CABYR binding protein)
- GARIN3 (golgi associated RAB2 interactor family member 3)
- GK2 (glycerol kinase 2)
- GPM6B (glycoprotein M6B)
- GPRC5B (G protein-coupled receptor class C group 5 member B)
- H1-7 (H1.7 linker histone)
- HMGB4 (high mobility group box 4)
- IL17D (interleukin 17D)
- IQCF2 (IQ motif containing F2)
- IQCF3 (IQ motif containing F3)
- IQCK (IQ motif containing K)
- IRGC (immunity related GTPase cinema)
- KCNN3 (potassium calcium-activated channel subfamily N member 3)
- KIF2B (kinesin family member 2B)
- LELP1 (late cornified envelope like proline rich 1)
- MIR9-1HG (MIR9-1 host gene)
- MRO (maestro)
- NCAM1 (neural cell adhesion molecule 1)
- NDRG2 (NDRG family member 2)
- NKAIN4 (sodium/potassium transporting ATPase interacting 4)
- ODF1 (outer dense fiber of sperm tails 1)
- P3R3URF (PIK3R3 upstream open reading frame)
- PDHA2 (pyruvate dehydrogenase E1 subunit alpha 2)
- PEA15 (proliferation and apoptosis adaptor protein 15)
- PGK2 (phosphoglycerate kinase 2)
- PHF7 (PHD finger protein 7)
- PHYHIPL (phytanoyl-CoA 2-hydroxylase interacting protein like)
- POM121L12 (POM121 transmembrane nucleoporin like 12)
- POU6F1 (POU class 6 homeobox 1)
- PPP3R2 (protein phosphatase 3 regulatory subunit B, beta)
- PRKACG (protein kinase cAMP-activated catalytic subunit gamma)
- PRM1 (protamine 1)
- PRM2 (protamine 2)
- PRM3 (protamine 3)
- PRR30 (proline rich 30)
- QKI (QKI, KH domain containing RNA binding)
- RAB41 (RAB41, member RAS oncogene family)
- RASSF4 (Ras association domain family member 4)
- RFTN2 (raftlin family member 2)
- RND2 (Rho family GTPase 2)
- SCP2D1 (SCP2 sterol binding domain containing 1)
- SEPTIN12 (septin 12)
- SMCP (sperm mitochondria associated cysteine rich protein)
- SNN (stannin)
- SPARCL1 (SPARC like 1)
- SPATA3 (spermatogenesis associated 3)
- SPEM1 (spermatid maturation 1)
- SPEM2 (SPEM family member 2)
- SPIRE1 (spire type actin nucleation factor 1)
- SPPL2C (signal peptide peptidase like 2C)
- SSMEM1 (serine rich single-pass membrane protein 1)
- SUN5 (Sad1 and UNC84 domain containing 5)
- TEX38 (testis expressed 38)
- TEX44 (testis expressed 44)
- TEX51 (testis expressed 51)
- THRA (thyroid hormone receptor alpha)
- TKTL2 (transketolase like 2)
- TNP2 (transition protein 2)
- TPD52L3 (TPD52 like 3)
- TSC22D4 (TSC22 domain family member 4)
- TSSK1B (testis specific serine kinase 1B)
- TTYH1 (tweety family member 1)
- UBQLN3 (ubiquilin 3)
- ZNRF4 (zinc and ring finger 4)
- ZPBP (zona pellucida binding protein)
